# Primary cutaneous lymphoma

Organism: Homo sapiens
Source: Enrichr library DisGeNET
Set type: genes associated with a disease
Resource: https://www.disgenet.org

Genes (11):
TRGC1, TSC22D3, TNFRSF8, IL3, CASP1, NPM1, ALK, TARP, NCAM1, TRG, NFKB2
